Organism: Homo sapiens
Source: Harmonizome dataset COMPARTMENTS Text-mining Protein Localization Evidence Scores
Set type: cellular component
Association: protein-cellular component associations from automated text-mining of biomedical literature
Measurement: association by text-mining

Genes (14):
SDHB SDHD SDHA SDHC SDHAF1 SDHAF2 MPV17 EIF4G2 RASSF1 MMD CARTPT HTT ESR2 CS

Set: mitochondrial respiratory chain complex ii
A protein complex located in the mitochondrial inner membrane that forms part of the mitochondrial respiratory chain. Contains the four polypeptide subunits of succinate dehydrogenase, flavin-adenine dinucleotide and iron-sulfur. Catalyzes the oxidation of succinate by ubiquinone. Connects the TCA cycle with the respiratory chain. (Gene Ontology, GO_0005749)
